Organism: Homo sapiens
Source: Harmonizome dataset GO Biological Process Annotations 2025
Set type: biological process
Association: gene-biological process associations from curated gene annotations
Measurement: association by literature curation

Genes (27):
HPSE BMPR1B B3GALT6 GAL3ST4 ADAMTS12 CHST14 CHST13 CHST12 CHST10 IGF1 GAL3ST3 CHST11 CHST1 SULF1 CHST8 HS3ST4 XYLT1 CSGALNACT1 BMPR2 SULF2 CANT1 FAM20B FOXL1 CNMD CHST9
B4GALT7 CSGALNACT2

Gene list: proteoglycan metabolic process
The chemical reactions and pathways involving proteoglycans, any glycoprotein in which the carbohydrate units are glycosaminoglycans. (Gene Ontology, GO_0006029)
Link: http://amigo.geneontology.org/amigo/term/GO:0006029
